Disease: oral candidiasis
Species: Homo sapiens
Database: Rat Genome Database disease ontology annotations
Description: A candidiasis that involves fungal infection of the mucous membrane of the mouth by Candida species, which is characterized by thick white or cream-colored deposits on inflamed mucosal membranes.
Identifier: DOID:14262
Synonyms: candidiasis of mouth; Oral Candidiases; Oral Moniliases; Oral Moniliasis; oral thrush; Thrush
Parent terms: is a candidiasis; is a mouth disease
Evidence codes: EXP inferred from experiment; IAGP association of genotype and phenotype; ISO sequence orthology

Genes annotated directly (8):
- CEBPB (CCAAT enhancer binding protein beta): susceptibility, ISO PMID:26317211
- DOCK8 (dedicator of cytokinesis 8): IAGP from ClinVar
- GLB1 (galactosidase beta 1): IAGP from ClinVar PMID:25741868
- IL23A (interleukin 23 subunit alpha): severity, ISO PMID:19204111
- LCN2 (lipocalin 2): ISO PMID:24343647
- LTF (lactotransferrin): EXP from CTD PMID:16640825
- STAT3 (signal transducer and activator of transcription 3): IAGP from ClinVar
- ZC3H12A (zinc finger CCCH-type containing 12A): ISO PMID:26320658

Shown not to apply (1):
- LCN2 : no association, ISO PMID:24343647
